# Gene set of Glycolysis and TCA cycle genes

Organism: Homo sapiens
Source: Enrichr library Enrichr Users Contributed Lists 2020
Set type: gene lists contributed by users
Resource: https://maayanlab.cloud/Enrichr

Genes (93):
ACLY ACO1 ACO2 ACSS2 ADH1A ADH1B ADH1C ADH4 ADH5 ADH7 ADPGK AKR1A1 ALDH1A3 ALDH1B1 ALDH2 ALDH3A1 ALDH3A2 ALDH3B1 ALDH3B2 ALDH7A1 ALDH9A1 ALDOA ALDOB ALDOC BPGM
DLAT DLD DLST ENO1 ENO2 ENO3 FBP1 FBP2 FH G6PC2 GALM GAPDH GAPDHS GCK GPI HK1 HK2 HK3 HKDC1 IDH1 IDH2 IDH3A IDH3B IDH3G LDHA
LDHAL6A LDHAL6B LDHB LDHC MDH1 MDH2 MFN1 MFN2 MPC1 OGDH OGDHL OPA1 PANK1 PC PCK1 PCK2 PDHA1 PDHA2 PDHB PFKFB1 PFKFB2 PFKFB3 PFKFB4 PFKM PFKP
PGAM1 PGAM2 PGAM4 PGK1 PGK2 PGM1 PGM2 PKLR PKM SDHA SDHB SDHC SDHD SLC2A2 SUCLA2 SUCLG1 SUCLG2 TPI1
